microRNA set: vesicle fusion with vacuole (GO:0051469)
Species: Mus musculus
Database: miEAA, GO Annotations indirect mature

microRNAs (13):
mmu-miR-669a-3-3p, mmu-miR-5134-5p, mmu-miR-362-5p, mmu-miR-376b-3p, mmu-miR-3069-5p, mmu-miR-1264-3p, mmu-miR-669a-3p, mmu-miR-3112-5p, mmu-miR-26a-5p, mmu-miR-219a-5p, mmu-miR-1958, mmu-miR-669o-3p, mmu-miR-340-5p
